# Alpha-aminoadipic aciduria

Organism: Homo sapiens
Source: Human Phenotype Ontology gene annotations

The concentration of alpha-aminoadipic acid in the urine, normalized for urine concentration, is above the upper limit of normal.

Genes with this phenotype in their diseases (3):
- DHTKD1 (dehydrogenase E1 and transketolase domain containing 1): 2-aminoadipic 2-oxoadipic aciduria (OMIM:204750, 4/4); 2-aminoadipic 2-oxoadipic aciduria (ORPHA:79154, very frequent)
- LETM1 (leucine zipper and EF-hand containing transmembrane protein 1): neurodegeneration, childhood-onset, with multisystem involvement due to mitochondrial dysfunction (OMIM:620089, 1/11)
- NFU1 (NFU1 iron-sulfur cluster scaffold): multiple mitochondrial dysfunctions syndrome 1 (OMIM:605711, 10/10)

Identifier: HP:0410309
Synonyms: 2-aminoadipic aciduria
Parent terms: is a Elevated urinary dicarboxylic acid level; is a Increased urinary non-proteinogenic amino acid level
